Organism: Homo sapiens
Source: ChEA3 tissue library, skin
Content: genes co-expressed with the factor in samples of this tissue

Co-expressed genes (300):
AC087499.9, PLAC1, RP11-493G17.4, RP11-359M6.2, ASNSP4, SLC36A1, ZNF300, NFRKB, RP5-849H19.2, SNX12, NAXE, UBE2Q1, NOP56P3, RP11-24B13.2, USP32, RP11-649E7.8, ZNF574, RP5-1041C10.3, POFUT1, AC073410.1, SLC25A15, ATP8B3, UBE2Q2P4Y, UBE2Q2P5Y, ARHGAP11A,
SLBP, RP11-403N16.5, MTND3P25, STRADA, RP4-657E11.10, FOXJ3, IPO4, SMURF2P1, RP11-673D15.8, TAS2R43, COPA, PI4K2A, TIPIN, OCRL, SOCS5P3, AC013470.8, MRPS31P2, TNPO2, RP11-586D5.3, HMGB3P20, GEMIN8, JOSD1, GPSM2, NMB, NAA60,
MPND, ESYT1, RPL29P33, RP11-420J11.1, MTCYBP19, STK32C, EMC7, KHNYN, SESN2, NCKIPSD, AC007790.4, CTD-2206G10.2, GBF1, MTND4P6, AC098614.1, SMYD2, ARHGAP21, RP11-211A18.2, GNB1, EEF1A1P41, PIP5K1A, PITPNA, HMGN3P1, DAP3P2, ZNF229,
IARS1, AARS1, TRIM25, INKA2, MYO1B, SH3GL1, SACK1E, UBE2Z, TMEM185B, CEP164P1, SURF6, BNIP3P27, FXR2, LUZP1, CAPN2, MGAT2, RP11-454L9.2, CAPNS1, ASCC2, HDLBP, ACBD6, DLST, EIF2AK1, PIAS3, LRRC59,
TINF2, NRM, GNB5, LARP6, GARS1, NFE2L1, AMD1P2, AP2B1, GAA, CSNK1D, BAG3, ST7L, MAP4, TMED7-TICAM2, IP6K1, TSSK5P, ARHGAP35, GSK3A, XPO6, ZNF777, AC024060.1, ACTR2, TRPC6, CDYL, HSPA9,
NRBP1, SEC61A1, RP4-604A21.1, WDR82, ELF4, CBR3, ATF4, ITGA3, MAP4K4, LLPHP1, RP3-403A15.5, UBAP1, FOXK2, STX4, MFN2, PPP6R1, DGKH, GTPBP2, XBP1, SCAPER, ADAMTS14, RTF1, FAM120A, SLC35E1, AKIRIN2,
KCNH1, MEPCE, UBA1, XPOT, MINPP1, UBQLN1, SCAF4, TMEM63B, EIF2B5, SPSB2, CDK16, PAN2, EIF1P5, RAB11FIP5, SHC1, ATRN, DNAJC8, BCL9L, PVR, SAFB, BRD2, RRS1, SLC10A3, FLII, PPP1R18,
ATP2A2, SMURF1, SLC3A2, RP11-849F2.10, MED10, RAB3GAP1, SLC9A1, TPD52L2, MAPKAP1, RIPOR1, GNAS, ZDHHC5, PPP4C, HSPE1P16, LINC02693, PLEKHM1, TPM3P9, ABCA17P, TNFRSF10B, PPP3R1, SPIRE1, USP29, RPS4XP23, UBE3C, AC005480.1,
CDKN1A, TMEM147, MSN, NOMO1, YKT6, CCDC9, MICALL1, RNF40, MAFG, UBN1, BAP1, SRPRA, LRRC8D, STK17A, BNC1, ERC1, DERL1, TMEM109, BAIAP2L1, LL22NC03-80A10.6, FAM168B, P4HB, CANT1, NT5C2, DCAF1,
CRTC2, HADHA, MYOF, SCOCP1, LRRC41, CH17-262O2.2, MSH3, TPM4, WASF2, AC013262.1, CDC42BPB, ATXN7L3, UCK2, C3AR1, TMX2P1, NMT1, ADAM9, RAB35, MTCO2P22, GPR108, TRMT2A, MARS1, VPS37C, PHKA2, GSPT1,
DUSP7, YARS1, SUPT6H, SCRN1, DCLRE1B, ARHGEF2, CAPN1, SEPTIN14P8, ZFAND3, H1-0, RCOR1, APP, CERKL, ODC1, RRAS2, BCL2L1, LONP1, REXO4, HNRNPUL2, ANKRD11, YME1L1, AC009977.1, CLSTN1, NARS1, NPC1,
AFF4, GDI1, SEC24C, FLNB, ZNF655, IGF2R, KIRREL1, POM121C, YAP1, ARF3, ABLIM3, ARMCX2, ATXN2L, EIF4H, SELENOS, DNAJB2, VAMP3, ARAF, DCBLD1, MT2P1, EXT2, PES1, TRIB3, PA2G4P2, SACK1D

Transcription factor: PRDM4 (PR/SET domain 4)
